endosomal transport
Aspergillus nidulans FGSC A4, Gene Ontology annotations

The directed movement of substances mediated by an endosome, a membrane-bounded organelle that carries materials enclosed in the lumen or located in the endosomal membrane.

Identifier: GO:0016197
Synonyms: endosome localisation
Parent terms: is a vesicle-mediated transport; is a intracellular transport
Child terms with annotated genes: endocytic recycling (7); endosome transport via multivesicular body sorting pathway (23); retrograde transport, endosome to Golgi (29); vesicle-mediated transport between endosomal compartments (2)
Aspect: biological process
Evidence codes: IBA biological aspect of ancestor; IEA electronic annotation

Genes annotated directly (1):
- ANIA_01762 (LAMTOR1/MEH1 family protein): involved in, IEA

Genes annotated directly: involved in, IBA (5):
end3, ANIA_03842, pan1, ANIA_00317, vp16

Further genes annotated to more specific terms (55):
ANIA_00063, ANIA_00255, ANIA_00703, ANIA_00777, ANIA_00831, ANIA_01038, ANIA_01280, ANIA_01283, ANIA_01341, ANIA_01365, ANIA_01973, ANIA_02011, ANIA_02224, ANIA_02736, ANIA_03003, ANIA_03015, ANIA_03061, ANIA_03136, ANIA_03594, ANIA_03642, ANIA_03643, ANIA_04014, ANIA_04537, ANIA_04951, ANIA_05632,
ANIA_05710, ANIA_05972, ANIA_06112, ANIA_06289, ANIA_06533, ANIA_06544, ANIA_06546, ANIA_06598, ANIA_06898, ANIA_06920, ANIA_07037, ANIA_07106, ANIA_07310, ANIA_07602, ANIA_07993, ANIA_09356, ANIA_09396, ANIA_10129, ANIA_10594, ANIA_10839, ANIA_11500, bro1, dop1, hse1, hulA,
mvp1, snf7, snx4, snx41, vps27
